Hereditary Neuropathy_CMT - isolated
Homo sapiens, PanelApp Australia gene panels (green: diagnostic grade; amber: borderline; red: low evidence)

This panel contains genes that cause the following isolated forms of hereditary neuropathies: hereditary motor/sensory neuropathy (HMSN), distal hereditary motor neuropathy (dHMN) / distal spinal muscular atrophy (dSMA), hereditary sensory and autonomic neuropathy (HSAN) / small fibre neuropathy (SFN). This panel was developed and is maintained by RMH and is a consensus panel used by VCGS. It contains the CMT panel originally developed for the Melbourne Genomics CMT flagship (2014-16). This panel has been compared against the Genomics England PanelApp 'Hereditary Neuropathy not PMP22 CNV' panel, and all discrepancies have been resolved, with reciprocal feedback provided to Genomics England (02/04/2020). Please note this panel does not include genes that cause more complex neurological phenotypes, metabolic and syndromic disorders where neuropathies are a feature. For individuals where additional features are present, and for those early in the diagnostic trajectory, consider using the 'Hereditary Neuropathy_CMT_IsolatedAndComplex' superpanel, which includes complex disorders.

Parent terms: is a Neurology and neurodevelopmental disorders

Genes on the panel (121):
- AARS1 (alanyl-tRNA synthetase 1): green, (monoallelic; Charcot Marie Tooth disease, axonal, type 2N, 613287; HMSN, dHMN/dSMA) PMID:20045102 PMID:22009580
- ARHGAP19 (Rho GTPase activating protein 19): green, (biallelic; Charcot-Marie-Tooth disease, axonal, type 2KK, MIM# 621466) PMID:41086021
- ARHGEF10 (Rho guanine nucleotide exchange factor 10): amber, (monoallelic; ?Slowed nerve conduction velocity, AD, 608236; HMSN) PMID:14508709 PMID:21719701
- ARPC3 (actin related protein 2/3 complex subunit 3): amber, (monoallelic; Charcot-Marie-Tooth disease MONDO:0015626) PMID:36928819 PMID:26166300
- ATL1 (atlastin GTPase 1): green, (monoallelic; HSAN/SFN; Neuropathy, hereditary sensory, type ID , MIM#613708) PMID:21194679 PMID:24604904
- ATL3 (atlastin GTPase 3): green, (monoallelic; Hereditary sensory neuropathy type IF; HSAN/SFN) PMID:24459106 PMID:30666337
- ATP1A1 (ATPase Na+/K+ transporting subunit alpha 1): green, (monoallelic; Charcot-Marie-Tooth disease, axonal, type 2DD,MIM# 618036; MONDO:0054833) PMID:29499166
- ATP7A (ATPase copper transporting alpha): green, (x-linked; Spinal muscular atrophy, distal, X-linked 3, MIM# 300489; dHMN/dSMA) PMID:20170900 PMID:33137485
- BANF1 (barrier to autointegration nuclear assembly factor 1): red, (monoallelic; Hereditary peripheral neuropathy, MONDO:0020127, BANF1-related) PMID:36980188
- BICD2 (BICD cargo adaptor 2): green, (monoallelic; Spinal muscular atrophy, lower extremity-predominant, 2A, autosomal dominant, MIM# 615290; MONDO:0014121) PMID:23664116 PMID:23664119
- BSCL2 (BSCL2 lipid droplet biogenesis associated, seipin): green, (monoallelic; Neuropathy, distal hereditary motor, type VC, MIM# 619112) PMID:14981520 PMID:15732094
- CADM3 (cell adhesion molecule 3): green, (monoallelic; Charcot-Marie-Tooth disease, axonal, type 2FF, MIM# 619519) PMID:33889941 PMID:38074074
- CFAP276 (cilia and flagella associated protein 276): amber, (monoallelic; Charcot-Marie-Tooth disease, intermediate or demyelinating) PMID:31199454 PMID:32592472
- CHCHD10 (coiled-coil-helix-coiled-coil-helix domain containing 10): green, (monoallelic; Spinal muscular atrophy, Jokela type: 615048; CMT2) PMID:22535186 PMID:27066538
- COX20 (cytochrome c oxidase assembly factor COX20): green, (biallelic; sensory neuronopathy; sensory neuron disease)
- COX6A1 (cytochrome c oxidase subunit 6A1): green, (biallelic; Charcot Marie Tooth disease, recessive intermediate D, 616039; MONDO:0014467) PMID:25152455 PMID:26302975
- DCTN1 (dynactin subunit 1): green, (monoallelic; Neuronopathy, distal hereditary motor, type 7B, MONDO:0011879) PMID:12627231 PMID:15326253
- DGAT2 (diacylglycerol O-acyltransferase 2): amber, (monoallelic; Charcot-Marie-Tooth disease, MONDO:0015626, DGAT2-related) PMID:26786738
- DHTKD1 (dehydrogenase E1 and transketolase domain containing 1): amber, (monoallelic; Charcot-Marie-Tooth disease axonal type 2Q MONDO:0014012)
- DHX9 (DExH-box helicase 9): green, (monoallelic; Charcot-Marie-Tooth disease, MONDO:0015626, DHX9-related) PMID:37467750
- DNAJB2 (DnaJ heat shock protein family (Hsp40) member B2): green, (biallelic; Neuronopathy, distal hereditary motor, autosomal recessive 5 (MIM#614881)) PMID:22522442 PMID:25274842
- DNM2 (dynamin 2): green, (monoallelic; Charcot-Marie-Tooth disease, axonal type 2M, MIM# 606482; Charcot-Marie-Tooth disease, dominant intermediate B, MIM# 606482) PMID:15731758 PMID:17636067
- DNMT1 (DNA methyltransferase 1): green, (monoallelic; Hereditary sensory neuropathy-deafness-dementia syndrome, MONDO:0013584)
- DRP2 (dystrophin related protein 2): green, (x-linked; Charcot Marie Tooth, intermediate X-linked; HMSN) PMID:22764250 PMID:26227883
- DST (dystonin): green, (biallelic; Neuropathy, hereditary sensory and autonomic, type VI, MIM#	614653; MONDO:0013839) PMID:22522446 PMID:30371979
- DYNC1H1 (dynein cytoplasmic 1 heavy chain 1): green, (monoallelic; Charcot-Marie-Tooth disease, axonal, type 20, MIM# 614228) PMID:21820100 PMID:32788638
- EGR2 (early growth response 2): green, (both monoallelic and biallelic; Charcot-Marie-Tooth disease, type 1D 607678 AD; Dejerine-Sottas disease 145900 AD, AR) PMID:11523566 PMID:31852952
- ELP1 (elongator acetyltransferase complex subunit 1): green, (biallelic; Dysautonomia, familial, 223900; Riley-Day syndrome MONDO:0009131) PMID:11179008 PMID:11179021
- FBLN5 (fibulin 5): green, (monoallelic; HMSN; Neuropathy, hereditary, with or without age-related macular degeneration, MIM#608895) PMID:32757322 PMID:31945625
- FBXO38 (F-box protein 38): amber, (monoallelic; Neuronopathy, distal hereditary motor, type IID, 615575; dHMN/dSMA)
- FGD4 (FYVE, RhoGEF and PH domain containing 4): green, (biallelic; Charcot Marie Tooth disease, type 4H, 609311; MONDO:0012250) PMID:17564959 PMID:31152969
- FICD (FIC domain protein adenylyltransferase): green, (biallelic; Spastic paraplegia 92, autosomal recessive, MIM# 620911) PMID:36136088
- FIG4 (FIG4 phosphoinositide 5-phosphatase): green, (biallelic; Charcot-Marie-Tooth disease, type 4J, MIM# 611228; MONDO:0012640) PMID:17572665 PMID:21705420
- GARS1 (glycyl-tRNA synthetase 1): green, (monoallelic; HMSN, dHMN/dSMA; Spinal muscular atrophy, infantile, James type, MIM# 619042) PMID:17101916 PMID:22462675
- GBF1 (golgi brefeldin A resistant guanine nucleotide exchange factor 1): green, (monoallelic; Charcot-Marie-Tooth disease, dominant intermediate A, MIM# 606483; Axonal Neuropathy) PMID:32937143
- GDAP1 (ganglioside induced differentiation associated protein 1): green, (both monoallelic and biallelic; Charcot-Marie-Tooth disease, axonal, type 2K 607831, MIM# Charcot-Marie-Tooth disease, axonal, with vocal cord paresis, MIM# 607706; Charcot-Marie-Tooth disease) PMID:16172208 PMID:21753178
- GJB1 (gap junction protein beta 1): green, (x-linked; Charcot-Marie-Tooth neuropathy, X-linked dominant, 1, MIM# 302800; MONDO:0010549) PMID:8266101 PMID:17100997
- GNB4 (G protein subunit beta 4): green, (monoallelic; Charcot-Marie-Tooth disease, dominant intermediate F, MIM# 615185; MONDO:0014074) PMID:23434117 PMID:28642160
- HARS1 (histidyl-tRNA synthetase 1): green, (monoallelic; Charcot-Marie-Tooth disease, axonal, type 2W, MIM# 616625; MONDO:0014711) PMID:26072516
- HINT1 (histidine triad nucleotide binding protein 1): green, (biallelic; Neuromyotonia and axonal neuropathy, autosomal recessive, MIM# 137200; Gamstorp-Wohlfart syndrome, MONDO:0007646) PMID:22961002 PMID:33663550
- HK1 (hexokinase 1): green, (biallelic; HMSN; Neuropathy, hereditary motor and sensory, Russe type, 605285) PMID:19536174 PMID:26822750
- HSPB1 (heat shock protein family B (small) member 1): green, (both monoallelic and biallelic; Charcot-Marie-Tooth disease axonal type 2F MONDO:0011687) PMID:21785432 PMID:15122254
- HSPB3 (heat shock protein family B (small) member 3): red, (monoallelic; HMSN, dHMN/dSMA; ?Neuronopathy, distal hereditary motor, type IIC, 613376) PMID:20142617 PMID:27549087
- HSPB8 (heat shock protein family B (small) member 8): green, (monoallelic; HMSN, dHMN/dSMA; Neuropathy, distal hereditary motor, type IIA, 158590) PMID:15122253 PMID:15565283
- IGHMBP2 (immunoglobulin mu DNA binding protein 2): green, (biallelic; HMSN, dHMN/dSMA; Charcot-Marie-Tooth disease, axonal, type 2S 616155) PMID:25439726
- INF2 (inverted formin 2): green, (monoallelic; Charcot Marie Tooth disease, dominant intermediate E, 614455; HMSN) PMID:22187985 PMID:30680856
- IQGAP3 (IQ motif containing GTPase activating protein 3): red, (monoallelic; Hereditary neuropathy) PMID:32341455
- ITPR3 (inositol 1,4,5-trisphosphate receptor type 3): green, (monoallelic; Charcot-Marie-Tooth disease, demyelinating, type 1J, MIM# 620111; Immunodeficiency 133 with ectodermal dysplasia with or without peripheral neuropathy, MIM# 621) PMID:32949214 PMID:24627108
- JAG1 (jagged canonical Notch ligand 1): green, (monoallelic; Peripheral neuropathy) PMID:32065591 PMID:25707699
- KIF1A (kinesin family member 1A): green, (biallelic; HSAN/SFN; Neuropathy, hereditary sensory, type IIC, 614213) PMID:21820098 PMID:28708278
- KIF1B (kinesin family member 1B): red, (monoallelic; Charcot Marie Tooth disease, type 2A1, 118210; HMSN) PMID:11389829 PMID:30126838
- KIF5A (kinesin family member 5A): green, (monoallelic; Hereditary Neuropathies; HMSN) PMID:30057544 PMID:29892902
- KLHL13 (kelch like family member 13): red, (x-linked; HMSN) PMID:24627108
- LAS1L (LAS1 like ribosome biogenesis factor): red, (x-linked; congenital lethal motor neuron disease) PMID:24647030
- LITAF (lipopolysaccharide induced TNF factor): green, (monoallelic; Charcot-Marie-Tooth disease, type 1C, MIM# 601098; MONDO:0010995) PMID:12525712 PMID:19541485
- LMNA (lamin A/C): amber, (biallelic; Charcot-Marie-Tooth disease, type 2B1 , MIM#605588) PMID:11799477 PMID:28902413
- LRSAM1 (leucine rich repeat and sterile alpha motif containing 1): green, (both monoallelic and biallelic; Charcot-Marie-Tooth disease, axonal, type 2P, MIM# 614436; MONDO:0013753) PMID:20865121 PMID:22012984
- MARS1 (methionyl-tRNA synthetase 1): red, (monoallelic; HMSN; Charcot-Marie-Tooth disease, axonal, type 2U, 616280) PMID:23729695 PMID:24354524
- MED25 (mediator complex subunit 25): red, (biallelic; Charcot-Marie-Tooth disease, type 2B2	MIM#605589) PMID:19290556 PMID:30039206
- MFN2 (mitofusin 2): green, (both monoallelic and biallelic; Charcot-Marie-Tooth disease, axonal, type 2A2A 609260; Charcot-Marie-Tooth disease, axonal, type 2A2B, MIM# 617087) PMID:15064763 PMID:15549395
- MME (membrane metalloendopeptidase): green, (both monoallelic and biallelic (but biallelic mutations cause a more severe disease form); Charcot-Marie-Tooth disease, axonal, type 2T, MIM# 617017; MONDO:0014866) PMID:26991897 PMID:27588448
- MORC2 (MORC family CW-type zinc finger 2): green, (monoallelic; Charcot-Marie-Tooth disease, axonal, type 2Z, MIM# 616688; MONDO:0014736) PMID:26497905 PMID:26659848
- MPV17 (mitochondrial inner membrane protein MPV17): green, (biallelic; HMSN; Charcot-Marie-Tooth disease, axonal, type 2EE, MIM# 618400) PMID:22508010 PMID:26437932
- MPZ (myelin protein zero): green, (both monoallelic and biallelic; Charcot Marie Tooth disease, dominant intermediate D, 60779; Neuropathy, congenital hypomyelinating, 605253) PMID:19293842
- MTMR2 (myotubularin related protein 2): green, (biallelic; Charcot-Marie-Tooth disease, type 4B1, 601382; HMSN) PMID:10802647 PMID:16249189
- MYO9B (myosin IXB): amber, (biallelic; Charcot-Marie-Tooth disease type 2 (MONDO:0018993), MYO9B-related) PMID:40382695
- NAGLU (N-acetyl-alpha-glucosaminidase): amber, (monoallelic; ?Charcot-Marie-Tooth disease, axonal, type 2V, 616491; HSAN/SFN)
- NAMPT (nicotinamide phosphoribosyltransferase): red, (biallelic; hereditary motor and sensory neuropathy MONDO:0015358) PMID:41004591
- NARS1 (asparaginyl-tRNA synthetase 1): green, (monoallelic; Hereditary peripheral neuropathy, MONDO:0020127, NARS-related) PMID:38769024
- NDRG1 (N-myc downstream regulated 1): green, (biallelic; HMSN; Charcot Marie Tooth disease, type 4D, 601455) PMID:10831399 PMID:24136616
- NEFH (neurofilament heavy chain): green, (monoallelic; Charcot-Marie-Tooth disease, axonal, type 2CC, 616924; HMSN) PMID:30992180 PMID:27040688
- NEFL (neurofilament light chain): green, (both monoallelic and biallelic; Charcot Marie Tooth disease, type 2E, 607684; Charcot-Marie-Tooth disease, dominant intermediate G, 617882) PMID:10841809 PMID:12393795
- NGF (nerve growth factor): green, (biallelic; HSAN/SFN; Neuropathy, hereditary sensory and autonomic, type V, MIM# 608654) PMID:14976160 PMID:20978020
- NRG1 (neuregulin 1): red, (biallelic; Peripheral neuropathy MONDO:0005244) PMID:35485770
- PCK2 (phosphoenolpyruvate carboxykinase 2, mitochondrial): amber, (biallelic; Peripheral neuropathy (MONDO#0005244), PCK2-related) PMID:36845668
- PDK3 (pyruvate dehydrogenase kinase 3): green, (x-linked; Charcot-Marie-Tooth disease, X-linked dominant, 6 MIM#300905; HMSN) PMID:23297365 PMID:26801680
- PLEKHG5 (pleckstrin homology and RhoGEF domain containing G5): green, (biallelic; hereditary peripheral neuropathy MONDO:0020127, PLEKHG5-related) PMID:17564964 PMID:23777631
- PMP2 (peripheral myelin protein 2): amber, (monoallelic; HMSN; Charcot-Marie-Tooth disease, demyelinating, type 1G, 618279) PMID:26257172 PMID:26828946
- PMP22 (peripheral myelin protein 22): green, (monoallelic; Charcot Marie Tooth disease, type 1A, 118220; Roussy Levy syndrome, 180800)
- PRDM12 (PR/SET domain 12): green, (biallelic; Neuropathy, hereditary sensory and autonomic, type VIII, MIM# 616488; MONDO:0014662) PMID:26005867 PMID:33789102
- PRPS1 (phosphoribosyl pyrophosphate synthetase 1): green, (x-linked; Charcot Marie Tooth disease, X linked recessive, 5, 311070; HMSN) PMID:17701900 PMID:24285972
- PRX (periaxin): green, (biallelic; Charcot-Marie-Tooth disease type 4 MONDO:0018995) PMID:11133365 PMID:11157804
- RAB7A (RAB7A, member RAS oncogene family): green, (monoallelic; Charcot-Marie-Tooth disease, type 2B, MIM# 600882; MONDO:0010949) PMID:12545426 PMID:17060578
- RBM7 (RNA binding motif protein 7): amber, (biallelic; SMA-like spinal motor neuropathy; dHMN/dSMA) PMID:27193168
- RCC1 (regulator of chromosome condensation 1): green, (biallelic; Infection-induced acute-onset axonal neuropathy, MIM# 621333) PMID:40683276
- REEP1 (receptor accessory protein 1): green, (both monoallelic and biallelic (but biallelic mutations cause a more severe disease form); Spinal muscular atrophy, distal, autosomal recessive, 6, MIM#620011; Neuronopathy, distal hereditary motor, type VB MIM#614751) PMID:27066569 PMID:31872057
- RETREG1 (reticulophagy regulator 1): green, (biallelic; Neuropathy, hereditary sensory and autonomic, type IIB, 613115; HSAN/SFN) PMID:19838196 PMID:24327336
- RTN2 (reticulon 2): green, (biallelic; Neuronopathy, distal hereditary motor, autosomal recessive 11, with spasticity, MIM# 620854) PMID:38527963
- SARS1 (seryl-tRNA synthetase 1): green, (monoallelic; Genetic peripheral neuropathy MONDO#0020127, SARS1-related) PMID:36088542
- SBF1 (SET binding factor 1): green, (biallelic; Charcot-Marie-Tooth disease, type 4B3 , MIM#615284; MONDO:0014117) PMID:23749797 PMID:23749797
- SBF2 (SET binding factor 2): green, (biallelic; HMSN; Charcot Marie Tooth disease, type 4B2, MIM#604563) PMID:12554688 PMID:15477569
- SCN10A (sodium voltage-gated channel alpha subunit 10): green, (monoallelic; HSAN/SFN; Episodic pain syndrome, familial, 2, 615551) PMID:23115331 PMID:33775738
- SCN11A (sodium voltage-gated channel alpha subunit 11): green, (monoallelic; Neuropathy, hereditary sensory and autonomic, type VII, MIM# 615548; MONDO:0014244) PMID:24036948 PMID:25118027
- SCN9A (sodium voltage-gated channel alpha subunit 9): green, (both monoallelic and biallelic; Erythermalgia, primary, MIM# 133020; Insensitivity to pain, congenital, MIM# 243000)
- SCO2 (synthesis of cytochrome C oxidase 2): green, (biallelic; autosomal recessive axonal charcot-marie-tooth disease due to copper metabolism defect MONDO:0033850) PMID:29351582 PMID:31844624
- SEPTIN9 (septin 9): green, (monoallelic; Amyotrophy, hereditary neuralgic, MIM# 162100; HMSN) PMID:16186812 PMID:19451530
- SH3BP4 (SH3 domain binding protein 4): red, (monoallelic; HMSN) PMID:24627108
- SH3TC2 (SH3 domain and tetratricopeptide repeats 2): green, (both monoallelic and biallelic; HMSN; Charcot Marie Tooth disease, type 4C, 601596) PMID:19744956 PMID:20220177
- SIGMAR1 (sigma receptor chaperone 1): green, (biallelic; ?Distal spinal muscular atrophy, autosomal recessive 2; dHMN/dSMA) PMID:31511340
- SLC12A6 (solute carrier family 12 member 6): green, (monoallelic; Charcot-Marie-Tooth disease, axonal, type 2II (MIM#620068)) PMID:31439721 PMID:27485015
- SLC5A7 (solute carrier family 5 member 7): green, (monoallelic; Neuronopathy, distal hereditary motor, type VIIA, MIM# 158580; MONDO:0008024) PMID:23141292 PMID:15173594
- SMN1 (survival of motor neuron 1, telomeric): green, (biallelic; Spinal muscular atrophy-1, MIM# 253300; Spinal muscular atrophy-2, MIM# 253550)
- SORD (sorbitol dehydrogenase): green, (biallelic; isolated hereditary neuropathy; Sorbitol dehydrogenase deficiency with peripheral neuropathy (SORDDPN), MIM#618912) PMID:32367058
- SPG11 (SPG11 vesicle trafficking associated, spatacsin): green, (biallelic; HMSN; Hereditary Neuropathies) PMID:26556829 PMID:33581793
- SPTAN1 (spectrin alpha, non-erythrocytic 1): green, (monoallelic; Neuronopathy, distal hereditary motor, 11, autosomal dominant, MIM# 620528) PMID:33578420 PMID:31332438
- SPTLC1 (serine palmitoyltransferase long chain base subunit 1): green, (monoallelic; Juvenile amyotrophic lateral sclerosis-27, MIM#620285; HSAN/SFN) PMID:11242114 PMID:11242106
- SPTLC2 (serine palmitoyltransferase long chain base subunit 2): green, (monoallelic; Neuropathy, hereditary sensory and autonomic, type IC, 613640; MONDO:0013337) PMID:20920666 PMID:23658386
- SYT2 (synaptotagmin 2): green, (monoallelic; Myasthenic syndrome, congenital, 7, presynaptic; HMSN) PMID:25192047 PMID:30533528
- TFG (trafficking from ER to golgi regulator): green, (monoallelic; Hereditary motor and sensory neuropathy, Okinawa type, MIM# 604484) PMID:25098539 PMID:23553329
- TRIM2 (tripartite motif containing 2): green, (biallelic; Charcot-Marie-Tooth disease, type 2R, MIM# 615490; MONDO:0014208) PMID:23562820 PMID:25893792
- TRPA1 (transient receptor potential cation channel subfamily A member 1): red, (monoallelic; Episodic pain syndrome, familial, 1; HSAN/SFN) PMID:20547126
- TRPV4 (transient receptor potential cation channel subfamily V member 4): green, (monoallelic; HMSN, dHMN/dSMA; Hereditary motor and sensory neuropathy, type IIc, MIM# 606071)
- UBA1 (ubiquitin like modifier activating enzyme 1): green, (x-linked; dHMN/dSMA; Spinal muscular atrophy, X-linked 2, MIM# 301830) PMID:18179898 PMID:32181232
- UBA5 (ubiquitin like modifier activating enzyme 5): amber, (biallelic; Hypomyelinating neuropathy) PMID:32179706 PMID:26872069
- VAPB (VAMP associated protein B and C): green, (monoallelic; Adult proximal spinal muscular atrophy, autosomal dominant; dHMN/dSMA) PMID:15372378 PMID:32162544
- VCP (valosin containing protein): green, (monoallelic; Charcot-Marie-Tooth disease, type 2Y, MIM# 616687) PMID:25125609 PMID:25878907
- VRK1 (VRK serine/threonine kinase 1): green, (biallelic; Neuronopathy, distal hereditary motor, autosomal recessive 10, MIM# 620542) PMID:31560180 PMID:32242460
- VWA1 (von Willebrand factor A domain containing 1): green, (biallelic; Hereditary motor neuropathy) PMID:33459760 PMID:33693694
- WARS1 (tryptophanyl-tRNA synthetase 1): amber, (monoallelic; Neuronopathy, distal hereditary motor, type IX, MIM#617721) PMID:28369220 PMID:31321409
- WNK1 (WNK lysine deficient protein kinase 1): green, (biallelic; HSAN/SFN; Neuropathy, hereditary sensory and autonomic, type II, MIM# 201300) PMID:15060842 PMID:15911806
- YARS1 (tyrosyl-tRNA synthetase 1): green, (monoallelic; Charcot-Marie-Tooth disease, dominant intermediate C, MIM# 608323; MONDO:0012012) PMID:16429158 PMID:24354524
